Nfix (nuclear factor I/X)
Mus musculus, RegNetwork

Targets (5):
Ckm, Eno3, Mef2a, Nfatc4, Prkcq
